DVL1
Homo sapiens, miEAA, NPInter mature

microRNAs (25):
- hsa-miR-497-3p
- hsa-miR-15b-3p
- hsa-miR-378c
- hsa-miR-4277
- hsa-miR-744-3p
- hsa-miR-365a-3p
- hsa-miR-16-1-3p
- hsa-miR-1179
- hsa-miR-4310
- hsa-miR-3161
- hsa-miR-139-3p
- hsa-miR-15a-3p
- hsa-miR-646
- hsa-miR-378a-3p
- hsa-miR-424-3p
- hsa-miR-103a-2-5p
- hsa-miR-3168
- hsa-miR-378b
- hsa-miR-503-5p
- hsa-miR-195-3p
- hsa-miR-144-3p
- hsa-miR-582-3p
- hsa-miR-422a
- hsa-miR-107
- hsa-miR-378a-5p
